# Astemizole H1-Antihistamine Action

Organism: Homo sapiens
Source: SMPDB, Enrichment Map gene sets

Genes (8):
- GNAQ (G protein subunit alpha q)
- GNB1 (G protein subunit beta 1)
- GNG2 (G protein subunit gamma 2)
- HRH1 (histamine receptor H1)
- ITPR1 (inositol 1,4,5-trisphosphate receptor type 1)
- NFKB1 (nuclear factor kappa B subunit 1)
- PLCB1 (phospholipase C beta 1)
- PRKCB (protein kinase C beta)

Identifier: SMP0059897
